Organism: Mus musculus
Source: MSigDB 2026.2.Mm, Mammalian Phenotype Ontology

Members (19):
Agr2 Bhlha15 Foxl1 Hhip Hnf1a Kcne2 Keap1 Ocln Pgc Sec23b Shh Slc26a9 Slc9a1 Slc9a2 Slc9a4 Smad4 Spdef Vsig1 Wipf1

Gene set: MP_ABNORMAL_STOMACH_GLANDULAR_EPITHELIUM_MORPHOLOGY
any structural anomaly of the gland-containing epithelial layer of the stomach
Exact source: MP:0000473
